Organism: Homo sapiens
Source: GenCC gene-disease validity submissions

Genes (1):
- FBXO43 (F-box protein 43): limited (unknown, Labcorp Genetics (formerly Invitae)) PMID:34052850

Disease: oocyte maturation defect 12
Identifier: MONDO:0030523
